positive regulation of endothelial cell chemotaxis to fibroblast growth factor
Homo sapiens, miEAA, miRPathDB GO Biological process mature

microRNAs (2):
- hsa-miR-424-5p
- hsa-miR-503-5p
